Organism: Homo sapiens
Source: ChEA3 tissue library, liver
Content: genes co-expressed with the factor in samples of this tissue

Co-expressed genes (300):
PSMB8 CASP1 SP100 BTN3A2 CARINH TRIM22 APOBEC3F GBP6 CCR4 PPM1K CD48 RAB12 NMI DAAM1 SLC9A9 SCIMP GIMAP4 TRAC KCNMB1 SAMD9L TASL TNFSF13B SLITRK2 RP13-93L13.2 SHOX
IFIH1 TRIM69 GBP4 MS4A1 RTP4 SP140 HDAC9 DUSP19 IDO1 ENTPD1 OAS2 MEF2C ZC3H6 MX2 PATL2 DDX60 HERC6 ZNF570 IFI44 TCEANC GMFG PLD5 GFOD1 CCR7 TDRD12
CH17-472G23.2 THEMIS CR2 GIMAP2 GIMAP8 SAMHD1 CCDC91 CD86 XAF1 RGS9 FCER2 PAIP2 GJD2 IFI44L IRF2 YIPF4 PSMB9 SNX20 CLEC2B BTBD7P1 CD27 EVI2B GBP5 XKR4 EFCAB6
IL5RA MX1 RBM43 PLSCR1 RNF168 GANC EVI2A ZNF566 EIF4E3 ALG1L2 AC000367.1 OAS1 ZNF333 RBFOX3 ZNF22 DDX60L TRAT1 TNIP3 SAMD9 COL19A1 CD6 STK4 TREX1 CD300C RIGI
FCGR1A GIMAP5 CRB1 PHF11 RP11-646I6.3 AIF1 GPM6A LRRC37A16P RP11-154D6.2 SIX3 CLEC2D CTD-2521M24.4 IFIT3 XXBAC-BCX360G3.2 XXBAC-BPG554J19.2 MYADML TET2 HLA-E LAP3 MOB1A WHAMMP3 ERCC4 LRRC37A6P IGSF6 TPH1
RP11-755J8.1 FLI1 GDPGP1 C16orf54 FAM187B2P SLC60A2P1 FILIP1 UBE2L6 FYB1 MAP4K1 RP4-569D19.5 HTR2A CD52 PLEKHA3 HERC5 UBE2Q2P1 BBOF1 MRLN C1orf162 OAS3 FAM184B TNFRSF13C WIPF1 CLEC17A DPP6
MR1 LPAR6 NCALD LILRA1 ADGRE1 TPTEP1 ZNFX1 RP11-484L7.1 LAT ZNF302 EFCAB11 RP11-497H16.7 ZNF778 CALHM6 TTC39B TMPRSS11BNL RP11-726G1.1 CD84 QTMAN CD3G RP11-451G4.2 CCDC148 IFIT1 AC002429.5 XKR5
KBTBD12 GIMAP7 BROX NABP1 ZNF546 TZMP1 NXT2 FBXO48 TPTE2P1 CA13 KIFAP3 BP-2189O9.2 ZNF345 SCRG1 SPATA17 RP13-512J5.1 IFIT2 LILRA5 IL21R RP11-345J4.1 PLAAT4 MDS2 RP11-503N18.5 BTBD9 FCRL1
MYO3B RP11-113I24.1 MYOM2 PDE1B GABBR2 SLC38A6 LINC00680 AC006509.7 ALPK1 USP18 AC083899.1 RNF175 PARP9 RP11-340E6.1 PCBP3 RP11-157G21.2 CXCL10 RP3-499B10.3 GBP1P1 AC097374.2 PARP14 IGHEP2 RSAD2 MLKL ARHGDIB
CTD-2583A14.9 CDC42SE2 SELL MYD88 TRIM38 PAX5 IRAG2 CEP41 KCNJ15 ME2 SIGLEC14 CLEC12A SIGLEC7 RP11-354K4.1 CARD16 CYP20A1 RP11-632K20.2 ADA2 CRBN ELK3 NKX3-1 RASGEF1B ABI1 GOLGA8R GGTA1P
CD47 FRG1HP CFAP161 MPEG1 APOOL LST1 APOBEC3A FCER1G DTX3L CREBRF RP1-274L7.4 AMZ2P1 ANKRD44 TMEM71 XXBAC-BPG541D20.6 PIK3CG FAM110B MILR1 TMC3 CD33 MFAP3L TRAV29DV5 CTSS XXBAC-BPG32J3.20 CFAP92
ADAMTS7P4 RP11-1223D19.2 LCMT2 RASGRP3 RSRC1 CD38 B2M RP11-632K20.7 LGALS17A IDS AGGF1P2 MAX LGALS9 APOBEC3D ZNF831 GOLGA2P11 LIN52 DENND1B BCDIN3D LRRC74B CYLD OSTF1 SLC26A4 SAG MDP1

Transcription factor: SP110 (SP110 nuclear body protein)
